Organism: Homo sapiens
Source: miEAA, NPInter mature

microRNAs (4):
- hsa-miR-342-3p
- hsa-miR-1271-3p
- hsa-miR-29b-2-5p
- hsa-miR-29a-5p

microRNA set: NONHSAG048970
